Organism: Escherichia coli K-12
Source: Gene Ontology annotations
Aspect: molecular function
Evidence codes: IEA electronic annotation

Genes annotated directly (1):
- ycjG: enables, IEA

GO term: L-Ala-D/L-Glu epimerase activity
Catalysis of the reaction:L-alanyl-L-glutamate = L-alanyl-D-glutamate.
Identifier: GO:0103031
Parent terms: is a racemase and epimerase activity, acting on amino acids and derivatives
